Organism: Homo sapiens
Source: GeneSigDB
Tissue: Lymphoma
Study organism: Human
Platform: Custom cDNA Array
Source paper: PMID 11298554, Table11

Genes (19):
IL16 PTPN6 CCL20 SELL CCL19 CCL22 CFLAR IL13RA1 CCL21 CCL4 CD2 CCR7 IFNGR1 PTPRC LTA ANXA5 NFKBIA CXCL13 VCAM1

Signature: Lymphoma_Murakami02_22genes
Table 1. Differential gene expression profile Values are indicated relative to that of b-actin  and mean values of two independent assays are presented. SLC  secondary lymphoid tissue chemokine; MIP  macrophage inflammatory protein; TCR  T-cell receptor; IL  interleukin; CCR  CC chemokine receptor; IFN  interferon; FLIP  FLICE inhibitory protein; PTP  protein tyrosine phosphatase; BLC  B-lymphocyte chemokine; VCAM  vascular cell adhesion molecule; LT  lymphotoxin; TNF  tumour necrosis factor; MDC  macrophage-derived chemokine.
